Curated Gene Ontology annotations of one organism
Evidence codes: ISS sequence or structural similarity

acrosomal vesicle (cellular component, GO:0001669)
- Il4i1 (L-amino-acid oxidase): located in, ISS

cytoplasm (cellular component, GO:0005737)
- Ahr (Aryl hydrocarbon receptor): located in, ISS
- Hprt1 (Hypoxanthine-guanine phosphoribosyltransferase): located in, ISS
- Sry (Sex-determining region Y protein): located in, ISS

endoplasmic reticulum (cellular component, GO:0005783)
- Igll1 (Immunoglobulin lambda-like polypeptide 1): located in, ISS

extracellular region (cellular component, GO:0005576)
- Igll1: located in, ISS
- Il4i1: located in, ISS

immunological synapse (cellular component, GO:0001772)
- Il4i1: located in, ISS

lysosome (cellular component, GO:0005764)
- Il4i1: located in, ISS

nuclear aryl hydrocarbon receptor complex (cellular component, GO:0034753)
- Ahr: is active in, ISS

nuclear speck (cellular component, GO:0016607)
- Sry: located in, ISS

nucleus (cellular component, GO:0005634)
- Ahr: located in, ISS; is active in, ISS
- Q8CH10 (Telomeric repeat-binding factor): located in, ISS
- Sry: located in, ISS
- Rtel1 (Regulator of telomere elongation helicase 1): located in, ISS

plasma membrane (cellular component, GO:0005886)
- Xpr1 (Solute carrier family 53 member 1): located in, ISS

ripoptosome (cellular component, GO:0097342)
- Fadd (FAS-associated death domain protein): part of, ISS

sperm midpiece (cellular component, GO:0097225)
- Il4i1: located in, ISS

ATP binding (molecular function, GO:0005524)
- Rtel1: enables, ISS

DNA helicase activity (molecular function, GO:0003678)
- Rtel1: enables, ISS

E-box binding (molecular function, GO:0070888)
- Ahr: enables, ISS

L-amino-acid oxidase activity (molecular function, GO:0001716)
- Il4i1: enables, ISS

L-phenylalaine oxidase activity (molecular function, GO:0106329)
- Il4i1: enables, ISS

adenosylmethionine decarboxylase activity (molecular function, GO:0004014)
- Amd2 (S-adenosylmethionine decarboxylase proenzyme 2): enables, ISS

double-stranded RNA binding (molecular function, GO:0003725)
- Oas1b (2'-5'-oligoadenylate synthetase 1 domain-containing protein): enables, ISS

efflux transmembrane transporter activity (molecular function, GO:0015562)
- Xpr1: enables, ISS

guanine phosphoribosyltransferase activity (molecular function, GO:0052657)
- Hprt1: enables, ISS

hypoxanthine phosphoribosyltransferase activity (molecular function, GO:0004422)
- Hprt1: enables, ISS

identical protein binding (molecular function, GO:0042802)
- Hprt1: enables, ISS

inositol hexakisphosphate binding (molecular function, GO:0000822)
- Xpr1: enables, ISS

magnesium ion binding (molecular function, GO:0000287)
- Hprt1: enables, ISS

nuclear receptor activity (molecular function, GO:0004879)
- Ahr: contributes to, ISS; enables, ISS

phosphate transmembrane transporter activity (molecular function, GO:0005315)
- Xpr1: enables, ISS

phosphatidate phosphatase activity (molecular function, GO:0008195)
- Lpin3 (Phosphatidate phosphatase LPIN3): enables, ISS

protein heterodimerization activity (molecular function, GO:0046982)
- Ahr: enables, ISS

protein homodimerization activity (molecular function, GO:0042803)
- Ahr: enables, ISS

sequence-specific double-stranded DNA binding (molecular function, GO:1990837)
- Ahr: enables, ISS

telomeric repeat DNA binding (molecular function, GO:0042162)
- Q8CH11 (TERF1-interacting nuclear factor 2 N-terminal domain-containing protein): enables, ISS

thiopurine S-methyltransferase activity (molecular function, GO:0008119)
- Tpmt (Thiopurine S-methyltransferase): enables, ISS

GMP catabolic process (biological process, GO:0046038)
- Hprt1: involved in, ISS

IMP metabolic process (biological process, GO:0046040)
- Hprt1: involved in, ISS

L-phenylalanine catabolic process (biological process, GO:0006559)
- Il4i1: involved in, ISS

L-tryptophan catabolic process (biological process, GO:0006569)
- Il4i1: involved in, ISS

L-tyrosine catabolic process (biological process, GO:0006572)
- Il4i1: involved in, ISS

T cell differentiation in thymus (biological process, GO:0033077)
- Fadd: involved in, ISS

T cell homeostasis (biological process, GO:0043029)
- Fadd: involved in, ISS

apoptotic process (biological process, GO:0006915)
- Fadd: involved in, ISS

cellular response to 3-methylcholanthrene (biological process, GO:1904682)
- Ahr: involved in, ISS

circadian regulation of gene expression (biological process, GO:0032922)
- Ahr: involved in, ISS

guanine salvage (biological process, GO:0006178)
- Hprt1: involved in, ISS

hypoxanthine metabolic process (biological process, GO:0046100)
- Hprt1: involved in, ISS

hypoxanthine salvage (biological process, GO:0043103)
- Hprt1: involved in, ISS

intracellular phosphate ion homeostasis (biological process, GO:0030643)
- Xpr1: involved in, ISS

lymph node development (biological process, GO:0048535)
- Fadd: involved in, ISS

negative regulation of DNA-templated transcription (biological process, GO:0045892)
- Ahr: involved in, ISS

negative regulation of T cell activation (biological process, GO:0050868)
- Il4i1: involved in, ISS

negative regulation of T cell mediated immune response to tumor cell (biological process, GO:0002841)
- Ahr: involved in, ISS
- Il4i1: involved in, ISS

negative regulation of T cell proliferation (biological process, GO:0042130)
- Il4i1: involved in, ISS

negative regulation of activation-induced cell death of T cells (biological process, GO:0070236)
- Fadd: involved in, ISS

phosphate ion transmembrane transport (biological process, GO:0035435)
- Xpr1: involved in, ISS

positive regulation of CD8-positive, alpha-beta cytotoxic T cell extravasation (biological process, GO:2000454)
- Fadd: involved in, ISS

positive regulation of DNA-templated transcription (biological process, GO:0045893)
- Ahr: involved in, ISS

positive regulation of T cell mediated cytotoxicity (biological process, GO:0001916)
- Fadd: involved in, ISS

positive regulation of activated T cell proliferation (biological process, GO:0042104)
- Fadd: involved in, ISS

positive regulation of adaptive immune response (biological process, GO:0002821)
- Fadd: involved in, ISS

positive regulation of dopamine metabolic process (biological process, GO:0045964)
- Hprt1: involved in, ISS

positive regulation of gene expression (biological process, GO:0010628)
- Sry: involved in, ISS

positive regulation of regulatory T cell differentiation (biological process, GO:0045591)
- Il4i1: involved in, ISS

positive regulation of transcription by RNA polymerase II (biological process, GO:0045944)
- Ahr: involved in, ISS
- Il4i1: acts upstream of, ISS

positive regulation of type II interferon production (biological process, GO:0032729)
- Fadd: involved in, ISS

purine nucleotide biosynthetic process (biological process, GO:0006164)
- Hprt1: involved in, ISS

purine ribonucleoside salvage (biological process, GO:0006166)
- Hprt1: involved in, ISS

regulation of B cell differentiation (biological process, GO:0045577)
- Il4i1: involved in, ISS

regulation of DNA-templated transcription (biological process, GO:0006355)
- Ahr: involved in, ISS

regulation of adaptive immune response (biological process, GO:0002819)
- Ahr: involved in, ISS
- Il4i1: involved in, ISS

regulation of double-strand break repair via homologous recombination (biological process, GO:0010569)
- Rtel1: involved in, ISS

response to xenobiotic stimulus (biological process, GO:0009410)
- Ahr: involved in, ISS

spleen development (biological process, GO:0048536)
- Fadd: involved in, ISS

telomere maintenance (biological process, GO:0000723)
- Rtel1: involved in, ISS

thymus development (biological process, GO:0048538)
- Fadd: involved in, ISS

transcription by RNA polymerase II (biological process, GO:0006366)
- Ahr: involved in, ISS

Organism: Mus spretus
